Organism: Candida albicans SC5314
Source: Gene Ontology annotations
Aspect: molecular function
Evidence codes: IEA electronic annotation

Genes annotated directly (1):
- CAALFM_C101040WA (peptide-methionine (R)-S-oxide reductase): enables, IEA

Further genes annotated to more specific terms (3):
MXR1, MET16, CAALFM_C602800WA

GO term: oxidoreductase activity, acting on a sulfur group of donors, disulfide as acceptor
Catalysis of an oxidation-reduction (redox) reaction in which a sulfur-containing group acts as a hydrogen or electron donor and reduces disulfide.
Identifier: GO:0016671
Synonyms: oxidoreductase activity, acting on sulphur group of donors, disulphide as acceptor
Parent terms: is a oxidoreductase activity, acting on a sulfur group of donors
Child terms with annotated genes: phosphoadenylyl-sulfate reductase (thioredoxin) activity (1); peptide-methionine (S)-S-oxide reductase activity (1); peptide-methionine (R)-S-oxide reductase activity (1); L-methionine (S)-S-oxide reductase activity (1); L-methionine (R)-S-oxide reductase activity (1)
